Set: Hidradenitis suppurativa familial
Species: Homo sapiens
Database: Enrichr library Rare Diseases AutoRIF ARCHS4 Predictions
Set type: genes associated with a disease
Resource: https://amp.pharm.mssm.edu/geneshot/

Genes (200):
ABCA7, ABTB1, AC018755.18, ACSL1, ADAM8, ADGRE2, ADGRE3, ADGRE5, ADGRG3, ALOX5, AOAH, AP5B1, APOBEC3A, APOBR, AQP9, ARAP1, ARHGAP27, ARHGAP30, ARHGAP45, ARHGAP9, ARRB2, ATG16L2, BCL6, C19orf38, C5AR1,
CCDC88B, CD1D, CD300LB, CDC42SE1, CEACAM3, CFP, CHST15, CLEC12A, CLEC4E, CLEC7A, CORO1A, COTL1, CPPED1, CR1, CSF2RB, CSF3R, CTDSP1, CTSS, CXCR1, CXCR2, CYP4F3, CYTH1, CYTH4, DOK3, DPEP2,
DYSF, EFHD2, EHBP1L1, ELF4, EVI2B, FAM157A, FCGR3B, FCN1, FGD3, FGL2, FGR, FMNL1, FPR1, FPR2, FRAT1, GCA, GLIPR2, GLT1D1, GMIP, GNAI2, GPSM3, GRK2, HCK, HCLS1, HK3,
HLA-A, HLA-B, HLA-C, HLA-E, HRH2, IGF2R, IL17RA, IL6R, ISY1-RAB43, ITGAM, ITGAX, ITM2B, JAML, KDM6B, KLF13, LCP1, LILRA1, LILRA2, LILRA5, LILRA6, LILRB2, LILRB3, LIMK2, LITAF, LRP10,
LRRC25, LYN, MAP3K3, MCL1, MGAT1, MMP25, MNDA, MPEG1, MSRB1, MXD1, MYD88, MYO1F, MYO9B, NADK, NAMPT, NBEAL2, NCF1, NCF1B, NCF1C, NCF2, NCF4, NFAM1, NIBAN1, NLRC4, NOD2,
OSCAR, P2RY13, PIK3CD, PIK3R5, PILRA, PLBD1, PLCB2, PLEKHO2, PLXNC1, PPP1R18, PREX1, PRKCD, PROK2, PTAFR, R3HDM4, RARA, RASGRP4, RASSF2, RGS14, RIN3, RIPOR2, RNF149, RPS6KA1, RXRA, S100A9,
SBNO2, SECTM1, SELPLG, SH3BP1, SHKBP1, SIGLEC14, SIGLEC5, SIGLEC9, SIRPB1, SIRPB2, SLC11A1, SLC12A9, SLC46A2, SLC6A6, SMAP2, SPI1, SSH2, STAT6, STK40, STX11, STXBP2, SUN2, TCIRG1, TGFB1, THEMIS2,
TLN1, TLR1, TLR2, TLR4, TLR6, TLR8, TMEM127, TMEM154, TMEM71, TNFRSF10C, TNFRSF1A, TNFRSF1B, TRAPPC14, TREM1, TREML2, TRIM25, TYMP, UNC93B1, VASP, VNN2, VSIR, WAS, WDTC1, XPO6, ZDHHC18
